Organism: Rattus norvegicus
Source: SMPDB, Enrichment Map gene sets
Note: members projected from human orthologs

Genes (25):
- Alox12 (arachidonate 12-lipoxygenase, 12S type)
- Ephx2 (epoxide hydrolase 2)
- Cyp4f18 (cytochrome P450, family 4, subfamily f, polypeptide 18)
- Tbxas1 (thromboxane A synthase 1)
- Ltc4s (leukotriene C4 synthase)
- Cyp2j4 (cytochrome P450, family 2, subfamily j, polypeptide 4)
- Ptgis (prostaglandin I2 synthase)
- Cyp2e1 (cytochrome P450, family 2, subfamily e, polypeptide 1)
- Alox12b (arachidonate 12-lipoxygenase, 12R type)
- Lta4h (leukotriene A4 hydrolase)
- Alox15b (arachidonate 15-lipoxygenase, type B)
- Ptges (prostaglandin E synthase)
- Prxl2b (peroxiredoxin like 2B)
- Akr1c3 (aldo-keto reductase family 1, member C3)
- Alox15 (arachidonate 15-lipoxygenase)
- Gpx1 (glutathione peroxidase 1)
- Cbr1 (carbonyl reductase 1)
- Cyp4f4 (cytochrome P450, family 4, subfamily f, polypeptide 4)
- Alox5 (arachidonate 5-lipoxygenase)
- Ptgds (prostaglandin D2 synthase)
- Ptgs2 (prostaglandin-endoperoxide synthase 2)
- Cyp4f17 (cytochrome P450, family 4, subfamily f, polypeptide 17)
- Cyp2b2 (cytochrome P450, family 2, subfamily b, polypeptide 2)
- Ptgs1 (prostaglandin-endoperoxide synthase 1)
- Cyp2u1 (cytochrome P450, family 2, subfamily u, polypeptide 1)

Pathway: Antipyrine Action Pathway
Identifier: SMP0000692
